Disease: pontocerebellar hypoplasia type 6
Species: Rattus norvegicus
Database: Rat Genome Database disease ontology annotations
Description: A pontocerebellar hypoplasia that is characterized by olivopontocerebellar hypoplasia and developmental delay, has material basis in autosomal recessive inheritance of mutation in the RARS2 gene.
Identifier: DOID:0060275
Synonyms: fatal infantile encephalopathy with mitochondrial respiratory chain defects; PCH6; RARS2-RELATED CONDITION
Parent terms: is a pontocerebellar hypoplasia
Evidence codes: ISO sequence orthology

Genes annotated directly (1):
- Rars2 (arginyl-tRNA synthetase 2, mitochondrial): ISO from CTD; ISO from OMIM; ISO from ClinVar PMID:10447505
